Organism: Homo sapiens
Source: Gene Ontology annotations
Aspect: molecular function
Evidence codes: IDA direct assay; IEA electronic annotation

Genes annotated directly (3):
- ACSM6 (acyl-CoA synthetase medium chain family member 6): enables, IEA
- SUCLA2: contributes to, IDA (part of malate metabolic process; has input (S)-malate(2-); has input coenzyme A(4-); has output (3S)-3-carboxy-3-hydroxypropanoyl-CoA(5-)) PMID:40108300; IDA (part of toxic metabolite repair; has input itaconate(2-); has input coenzyme A(4-)) PMID:40108300
- SUCLG1: contributes to, IDA (part of malate metabolic process; has input (S)-malate(2-); has input coenzyme A(4-); has output (3S)-3-carboxy-3-hydroxypropanoyl-CoA(5-)) PMID:40108300; IDA (part of toxic metabolite repair; has input itaconate(2-); has input coenzyme A(4-)) PMID:40108300

Further genes annotated to more specific terms (27):
SLC27A4, ACSL5, ACSM4, ACSS2, AACS, SLC27A1, ACSM2A, ACSS1, ACSM5, ACSM1, ACSM3, ACSBG2, SUCLG2, ACSM2B, ACSS3, ACSF2, ACSL3, ACSBG1, ACSL4, SLC27A2, SLC27A5, ACSL6, SLC27A3, ACSF3, DIP2A,
ACSL1, SLC27A6

GO term: acid-thiol ligase activity
Catalysis of the joining of an acid and a thiol via a carbon-sulfur bond, with the concomitant hydrolysis of the diphosphate bond in ATP or a similar triphosphate.
Identifier: GO:0016878
Parent terms: is a ligase activity, forming carbon-sulfur bonds
Child terms with annotated genes: fatty acid ligase activity (25); CoA-ligase activity (30)
